Organism: Homo sapiens
Source: Enrichr library PFOCR Pathways 2023
Set type: genes read from a pathway figure of a published paper
Resource: https://pfocr.wikipathways.org/

Genes (12):
- BUB3 (BUB3 mitotic checkpoint protein)
- CDK2 (cyclin dependent kinase 2)
- CDK7 (cyclin dependent kinase 7)
- DBF4 (DBF4-CDC7 kinase regulatory subunit)
- MAK (male germ cell associated kinase)
- MCM4 (minichromosome maintenance complex component 4)
- ORC3 (origin recognition complex subunit 3)
- PCNA (proliferating cell nuclear antigen)
- RAD21 (RAD21 cohesin complex component)
- SKP2 (S-phase kinase associated protein 2)
- SMAD4 (SMAD family member 4)
- SMC3 (structural maintenance of chromosomes 3)

Gene set: PMC6947352 F11
Study: PMC6947352
